Organism: Homo sapiens
Source: Alliance of Genome Resources disease annotations
Evidence codes: IAGP association of genotype and phenotype; IDA direct assay; IEP expression pattern

Associated genes (10):
- ADIPOQ (adiponectin, C1Q and collagen domain containing): marker, IEP PMID:19641295
- CXCL8 (C-X-C motif chemokine ligand 8): marker, IEP PMID:26300588
- GC (GC vitamin D binding protein): marker, IEP PMID:27931333
- HLA-B (major histocompatibility complex, class I, B): implicated, IAGP PMID:19405864
- HLA-DRB1 (major histocompatibility complex, class II, DR beta 1): implicated, IAGP PMID:19405864
- IL17A (interleukin 17A): implicated, IDA PMID:20797909
- IL32 (interleukin 32): marker, IEP PMID:22033195
- MICA (MHC class I polypeptide-related sequence A): implicated, IAGP PMID:19405864
- TNF (tumor necrosis factor): marker, IEP PMID:7640175
- VDR (vitamin D receptor): marker, IEP PMID:27931333

Disease: Mycobacterium avium complex disease
A primary bacterial infectious disease that results in infection, has material basis in Mycobacterium avium complex (MAC), which is transmitted by inhalation or transmitted by ingestion of via the respiratory or gastrointestinal tract respectively. The bacteria cause disseminated infection in HIV infected people, while pulmonary disease in immunocompetent persons.
Identifier: DOID:2755
Synonyms: Infection due to Mycobacterium intracellulare; MAC disease; Mycobacterium avium complex; Mycobacterium avium infection; Mycobacterium Avium-Intracellulare Infection; Mycobacterium intracellulare Infection
Parent terms: is a primary bacterial infectious disease; is a Nontuberculous Mycobacterium Infections
